Organism: Homo sapiens
Source: Alliance of Genome Resources disease annotations
Evidence codes: IAGP association of genotype and phenotype

Associated genes (2):
- DPYD: implicated, IAGP
- XRCC1 (X-ray repair cross complementing 1): implicated, IAGP PMID:23604281

Disease: dihydropyrimidine dehydrogenase deficiency
A purine-pyrimidine metabolic disorder that is an autosomal recessive metabolic disorder in which there is absent or significantly decreased activity of dihydropyrimidine dehydrogenase, an enzyme involved in the metabolism of uracil and thymine.
Identifier: DOID:14218
Synonyms: dihydropyrimidine dehydrogenase deficiencies; dihydropyrimidinuria; Dihydropyrimidinurias; dihydrouracil dehydrogenase deficiency; DPD Deficiencies; DPD Deficiency
Parent terms: is a purine-pyrimidine metabolic disorder
